# ACGUCAU

Organism: Mus musculus
Source: miEAA, miRBase Seed family mature

microRNAs (1):
- mmu-miR-598-3p
